positive regulation of transcription by RNA polymerase I
Gallus gallus, Gene Ontology annotations

Any process that activates or increases the frequency, rate or extent of transcription mediated by RNA polymerase I.

Identifier: GO:0045943
Synonyms: positive regulation of transcription from Pol I promoter; positive regulation of transcription from RNA polymerase I promoter; up regulation of transcription from RNA polymerase I promoter; up-regulation of transcription from RNA polymerase I promoter; upregulation of transcription from RNA polymerase I promoter
Parent terms: is a regulation of transcription by RNA polymerase I; is a positive regulation of DNA-templated transcription
Regulates: positively regulates transcription by RNA polymerase I
Child terms with annotated genes: positive regulation of transcription of nucleolar large rRNA by RNA polymerase I (7)
Aspect: biological process
Evidence codes: IBA biological aspect of ancestor; IEA electronic annotation; IMP mutant phenotype

Genes annotated directly (6):
- HEATR1 (HEAT repeat containing 1): involved in, IBA; IEA
- UBTF (upstream binding transcription factor, RNA polymerase I): involved in, IBA
- ACTR6 (ARP6 actin-related protein 6 homolog): involved in, IMP PMID:26164235
- UTP15 (UTP15, small subunit processome component): involved in, IBA; IEA
- DHX33 (DEAH (Asp-Glu-Ala-His) box polypeptide 33): involved in, IBA; IEA
- WDR75 (WD repeat domain 75): involved in, IEA; IBA

Genes annotated directly: involved in, IEA (7):
- BNC1 (basonuclin 1)
- RASL11A (RAS like family 11 member A)
- LYAR (Ly1 antibody reactive)
- ERBB2 (erb-b2 receptor tyrosine kinase 2)
- WDR43 (WD repeat domain 43)
- ATF4 (activating transcription factor 4)
- EIF2AK3 (eukaryotic translation initiation factor 2 alpha kinase 3)

Further genes annotated to more specific terms (7):
PWP1, NOL11, SMARCA4, DDX11, IPPK, SMARCB1, MTOR
